CFAP141 (Homo sapiens): relations recorded in curated interaction databases

CFAP141 interacts with BMI1 (BioGRID) [PMID 33961781]; CCDC50 (BioGRID) [PMID 33961781]; CDC5L (BioGRID) [PMID 33961781]; CDK11B (BioGRID) [PMID 33961781]; CENPU (BioGRID) [PMID 33961781]; CXCR6 (BioGRID) [PMID 33961781]; DCAF13 (BioGRID) [PMID 33961781]; DDX46 (BioGRID) [PMID 33961781]; DHX16 (BioGRID) [PMID 33961781]; DIDO1 (BioGRID) [PMID 33961781]; DNTTIP2 (BioGRID) [PMID 33961781]; ELOA (BioGRID) [PMID 33961781]; ESF1 (BioGRID) [PMID 33961781]; GTF2F2 (BioGRID) [PMID 33961781]; H2AC20 (BioGRID) [PMID 33961781]; IWS1 (BioGRID) [PMID 33961781]; KHDRBS3 (BioGRID) [PMID 33961781]; KIF20B (BioGRID) [PMID 33961781]; KNOP1 (BioGRID) [PMID 33961781]; LENG1 (BioGRID) [PMID 33961781]; LSG1 (BioGRID) [PMID 33961781]; MTDH (BioGRID) [PMID 33961781]; MYH4 (BioGRID) [PMID 33961781]; MYH7 (BioGRID) [PMID 33961781]; MYH8 (BioGRID) [PMID 33961781].
CFAP141 interacts with NEMF (BioGRID) [PMID 33961781]; NFX1 (BioGRID) [PMID 33961781]; NME7 (IntAct/BioGRID) [PMID 25416956, 32296183, 33961781]; NSRP1 (BioGRID) [PMID 33961781]; OTUD4 (BioGRID) [PMID 33961781]; PCYT1A (BioGRID) [PMID 33961781]; PNMA8A (BioGRID) [PMID 33961781]; PPHLN1 (BioGRID) [PMID 33961781]; PRPF38B (BioGRID) [PMID 33961781]; PRRC2A (BioGRID) [PMID 33961781]; PTGES2 (IntAct/BioGRID) [PMID 25416956]; RABL6 (BioGRID) [PMID 33961781]; RBM15B (BioGRID) [PMID 33961781]; RBM26 (BioGRID) [PMID 33961781]; RBMXL1 (BioGRID) [PMID 33961781]; RPS6KA1 (BioGRID) [PMID 33961781]; RRP36 (BioGRID) [PMID 33961781]; RRP7A (BioGRID) [PMID 33961781]; SCAF4 (BioGRID) [PMID 33961781]; SLTM (BioGRID) [PMID 33961781]; SNRNP27 (BioGRID) [PMID 33961781]; TJP1 (BioGRID) [PMID 33961781]; TJP2 (BioGRID) [PMID 33961781]; USP36 (BioGRID) [PMID 33961781]; UTP11 (BioGRID) [PMID 33961781].
CFAP141 interacts with VIRMA (BioGRID) [PMID 33961781]; WBP11 (BioGRID) [PMID 33961781]; WDR46 (BioGRID) [PMID 33961781]; ZC3H4 (BioGRID) [PMID 33961781]; ZCCHC17 (BioGRID) [PMID 33961781].